Organism: Homo sapiens
Source: ChEA3 tissue library, colon
Content: genes co-expressed with the factor in samples of this tissue

Co-expressed genes (300):
METTL16, BCL7A, SRRD, DDX19A, EXTL3, TMED8, NOL9, PRDM15, RAD54L2, FOXK1, FOXK2, DPF2, ZNF639, THOC5, TRIM65, MTPAP, UBE2O, PLD6, TNRC6C, POLE, WDR3, AOC2, PRKX, FAM234B, EHMT2,
SF3B3, DFFA, NPLOC4, TTL, DDX18, ELAVL1, CCP110, GINS3, KICS2, KCNJ11, CAD, ZNF74, AGO1, EXOSC2, HEATR6, BICD2, DNMT1, QSOX2, ZNF778, FBXO44, POLR1A, ITPRIPL1, ZNF496, KIF18B, CENPL,
WNT10B, CEP97, VIRMA, GINS1, DHX57, PMS2CL, LRRC58, NAA25, WDR82, TCF3, PGAM5, CHAF1B, RBM28, PCGF6, RNF4, CCNF, DHX37, SLC25A30, GTSE1, SCML2, ARHGEF4, ZNF286A, CACNA1B, PAXIP1, CEP78,
TOPBP1, TTF2, TYW3, ATP6V1E2, DHX30, XPO5, SLC9A7, CEP135, QTRT2, CCSAP, UBFD1, BLMH, UHRF1, RPL7L1, USP49, THEM4, UBXN7, NAP1L1, ANAPC5, MED17, SHCBP1, CPSF2, DCAF4L1, PPAN-P2RY11, SLC25A19,
RRP1B, GNB5, NEU3, PARP1, NUP210, NUP188, WDCP, ZNF589, COA7, GPR179, MCM8, SOCS7, CASP2, YEATS2, DHX9, RCL1, ERCC3, CDCA4, MATR3, CBFB, NDE1, CAVIN4, BIRC5, SKA1, MED13L,
AANAT, ZNF280C, NAA15, TUBGCP4, TYRO3, PHAF1, TECTA, FANCD2, MTA1, JARID2, TEX10, POLR3H, POLR3K, SHQ1, PIP4K2B, GMPS, ZNF121, DHX8, ILDR2, PRXL2C, NIN, IPO9, NCBP3, DYNC1LI1, PPAT,
GTPBP3, YY1, CBX2, DHX34, MOB1B, TRAF3, NUP50, ACTR3B, SRSF1, TRMT44, KLHL18, RCC2, FAM161A, RAB29, TENT4A, RP11-460N20.7, AHCTF1, DIS3L, EFTUD2, CSNK2A2, TERF2, SFSWAP, MCM2, TASOR2, CBL,
TRAP1, TCOF1, DNAJC7, ZNF317, NF2, DPF1, ALKBH4, ESCO2, DSTYK, EPOP, ZC3H18, MINAR1, ADSL, PDE12, CDK5R1, ZNF548, RAB36, ATXN7L2, CFAP418, LRRC39, NT5M, ZNF584, B3GNT4, TGIF2, SMU1,
FBXO42, POLR1B, XPO1, TMEM120B, NSD2, POU5F1B, DIS3, VHL, MCM10, GTF3C1, CEP250, HNRNPA1, LRIT3, FZD3, PABPC4, NUP107, DUXAP9, NUP160, ZNF689, BAZ1B, ZNF839, DLX1, FOXD4L5, MED28, RAD51D,
IL27RA, NASP, IPO5, SMARCC1, DBF4B, TAF4B, MORN4, LRRC37A9P, DDX51, PRRC2B, NELFA, LIMD1, SEC22C, KIAA1958, RSL1D1, ZNF286B, JAG2, RADX, SUPT16H, EDRF1, PNO1, EXOSC9, RNPS1, LMNB2, CDC27,
ZCCHC8, NOP2, URB1, ANKLE1, PFAS, GNMT, NOC3L, RBSN, PAX9, PSIP1, PRR11, ANKRD13B, RANGAP1, ZNF620, UBTF, TRUB2, WDR62, VARS2, QRICH2, DDX55, HIP1, TUBGCP3, STIL, RPA2, SLX4,
SLBP, SIM2, TTF1, TRIM59, PFKM, DDX21, CAMSAP1, TBCD, ATP8B3, NKRF, CDAN1, NCKAP5L, DNAJA3, RP11-472B18.1, PARP2, PHF8, NAT10, MLLT10, KIAA1549, CHAF1A, DNAJC2, COQ10A, ZNF695, NSD1, DNAJC27

Transcription factor: KDM2B (lysine demethylase 2B)
